protein kinase regulator activity
Aspergillus nidulans FGSC A4, Gene Ontology annotations

Modulates the activity of a protein kinase, an enzyme which phosphorylates a protein.

Identifier: GO:0019887
Parent terms: is a kinase regulator activity
Child terms with annotated genes: protein kinase inhibitor activity (4); cAMP-dependent protein kinase regulator activity (2); cyclin-dependent protein kinase regulator activity (16); protein kinase activator activity (15)
Aspect: molecular function
Evidence codes: IBA biological aspect of ancestor; IEA electronic annotation

Genes annotated directly (2):
- ANIA_01272 (casein kinase II subunit beta family protein): enables, IBA; IEA
- ANIA_10546 (casein kinase II subunit beta): enables, IBA; IEA

Genes annotated directly: enables, IBA (4):
ANIA_10734 ANIA_10853 atg13 snf4

Further genes annotated to more specific terms (30):
ANIA_00453 ANIA_00655 ANIA_00813 ANIA_01096 ANIA_01335 ANIA_01370 ANIA_01779 ANIA_02137 ANIA_02211 ANIA_03135 ANIA_03755 ANIA_03795 ANIA_04471 ANIA_04981 ANIA_04984 ANIA_06288 ANIA_06312 ANIA_07719 ANIA_09424 ANIA_10640 ANIA_10741 atg17 hymA nimE phoB
pkaR rhbA rpp1 sskA ssn8
